Organism: Homo sapiens
Source: DISEASES (Jensen lab), knowledge channel; confidence from 1 to 5

Genes annotated directly (2):
- SAA2 (serum amyloid A2): confidence 4, AmyCo
- SAA1 (serum amyloid A1): confidence 4, AmyCo

Genes annotated directly: confidence 5, MedlinePlus (10):
- AMER1 (APC membrane recruitment protein 1)
- CTNNB1 (catenin beta 1)
- DGCR8 (DGCR8 microprocessor complex subunit)
- DROSHA (drosha ribonuclease III)
- H19 (H19 imprinted maternally expressed transcript)
- IGF2 (insulin like growth factor 2)
- POU6F2 (POU class 6 homeobox 2)
- REST (RE1 silencing transcription factor)
- TP53 (tumor protein p53)
- WT1 (WT1 transcription factor)

Term: ICD10:C64
